GO term: positive regulation of erythrocyte differentiation
Species: Sus scrofa
Database: Gene Ontology annotations
Description: Any process that activates or increases the frequency, rate or extent of erythrocyte differentiation.
Identifier: GO:0045648
Synonyms: positive regulation of RBC differentiation; positive regulation of red blood cell differentiation; up regulation of erythrocyte differentiation; up-regulation of erythrocyte differentiation; upregulation of erythrocyte differentiation
Parent terms: is a positive regulation of myeloid cell differentiation; is a regulation of erythrocyte differentiation
Regulates: positively regulates erythrocyte differentiation
Aspect: biological process
Evidence codes: IEA electronic annotation; ISS sequence or structural similarity

Genes annotated directly (1):
- INHBA (inhibin subunit beta A): involved in, ISS; IEA

Genes annotated directly: involved in, IEA (16):
- ABCB10 (ATP binding cassette subfamily B member 10)
- ACVR1B (activin A receptor type 1B)
- ACVR2A (activin A receptor type 2A)
- BRD1 (bromodomain containing 1)
- ETS1 (ETS proto-oncogene 1, transcription factor)
- GATA1 (GATA binding protein 1)
- HMGB2 (high mobility group box 2)
- ISG15 (ISG15 ubiquitin like modifier)
- KDM1A (lysine demethylase 1A)
- MAPK14 (mitogen-activated protein kinase 14)
- MED1 (mediator complex subunit 1)
- MIMS2 (mitochondrial inner membrane scaffold 2)
- PRKDC (protein kinase, DNA-activated, catalytic subunit)
- RHEX (regulator of hemoglobinization and erythroid cell expansion)
- TAL1 (TAL bHLH transcription factor 1, erythroid differentiation factor)
- ZNF16 (zinc finger protein 16)

Genes annotated directly: involved in, ISS (4):
GLUL STAT1 STAT3 STAT5B
